Disease: cervical dystonia
Species: Rattus norvegicus
Database: Alliance of Genome Resources disease annotations
Description: A focal dystonia that is characterized by simultaneous contraction of the agonist and antagonist muscles that control the position of the head contracting during dystonic movement which causes the neck to involuntarily turn to the left, right, upwards, and/or downwards.
Identifier: DOID:0050840
Synonyms: intermittent torticollis; Psychogenic Torticollis; Spasmodic Torticollis; Torticollis; wryneck
Parent terms: is a focal dystonia
Evidence codes: IEA electronic annotation

Associated genes (2):
- RT1-B (RT1 class II, locus B): implicated via orthology, IEA based on HLA-DQB1 (Hsa)
- RT1-Bb (RT1 class II, locus Bb): implicated via orthology, IEA based on HLA-DQB1 (Hsa)
